# lipase activity

Organism: Schizosaccharomyces pombe
Source: Gene Ontology annotations
Aspect: molecular function
Evidence codes: IBA biological aspect of ancestor; TAS traceable author statement

Catalysis of the hydrolysis of a lipid.

Genes annotated directly (2):
- mil1 (protein Mil1): enables, TAS PMID:26658609
- rog1 (lipase): enables, IBA

Further genes annotated to more specific terms (25):
- atg15 (autophagy-associated lipase Atg15)
- ayr1 (1-acyldihydroxyacetone phosphate reductase)
- cld1 (cardiolipin-specific phospholipase Cld1)
- css1 (inositol phosphosphingolipid phospholipase C Css1)
- dfr1 (dihydrofolate reductase/ lysophospholipase fusion protein Dfr1)
- mgl1 (serine hydrolase)
- nte1 (lysophospholipase)
- pgc1 (glycerophosphoryl diester phosphodiesterase)
- plb1 (lysophospholipase 1)
- plb2 (phospholipase)
- plb3 (lysophospholipase Plb3)
- plb4 (phospholipase)
- plb5 (phospholipase Plb5)
- plc1 (phosphoinositide phospholipase C Plc1)
- pld1 (phospholipase D Pld1)
- ptl1 (triacylglycerol lipase Ptl1)
- ptl2 (triacylglycerol lipase)
- ptl3 (triacylglycerol lipase)
- SPOM_SPAC20G8.02 (DDHD family phospholipase)
- SPOM_SPAC57A10.08C (carboxylic ester hydrolase)
- SPOM_SPBC1348.10C (phospholipase)
- SPOM_SPBC14C8.15 (triglyceride lipase-cholesterol esterase)
- SPOM_SPBC16A3.12C (triglyceride lipase-cholesterol esterase)
- SPOM_SPCC1020.13C (DDHD family phospholipase)
- SPOM_SPCC1672.09 (triglyceride lipase-cholesterol esterase)

Identifier: GO:0016298
Parent terms: is a hydrolase activity, acting on ester bonds
Child terms with annotated genes: sterol ester esterase activity (3); triacylglycerol lipase activity (6); monoacylglycerol lipase activity (1); phospholipase activity (16)
